GO0004175 endopeptidase activity
Homo sapiens, miEAA, miRWalk GO mature

microRNAs (48):
hsa-miR-335-5p, hsa-miR-520b-3p, hsa-miR-193b-3p, hsa-miR-183-5p, hsa-miR-548b-3p, hsa-miR-103a-3p, hsa-miR-1260b, hsa-miR-218-5p, hsa-miR-615-3p, hsa-miR-24-3p, hsa-miR-185-3p, hsa-miR-421, hsa-miR-155-5p, hsa-miR-122-5p, hsa-miR-652-3p, hsa-miR-375-3p, hsa-miR-877-5p, hsa-miR-562, hsa-miR-192-5p, hsa-miR-101-3p, hsa-miR-484, hsa-let-7e-5p, hsa-miR-149-5p, hsa-let-7b-5p, hsa-miR-30e-5p,
hsa-miR-92a-3p, hsa-miR-19b-3p, hsa-miR-107, hsa-miR-520e-3p, hsa-miR-133a-3p, hsa-miR-145-5p, hsa-miR-26b-5p, hsa-miR-17-5p, hsa-miR-340-5p, hsa-miR-33a-5p, hsa-miR-361-5p, hsa-miR-181a-5p, hsa-miR-98-5p, hsa-miR-18a-3p, hsa-miR-1-3p, hsa-miR-16-5p, hsa-miR-34a-5p, hsa-miR-124-3p, hsa-miR-186-5p, hsa-miR-454-3p, hsa-miR-30a-5p, hsa-miR-93-5p, hsa-miR-7-5p
